gynoecium, flower
Oryza sativa, Plant Cell Marker DataBase

Plant Ontology: PO:0009062
Tissue: flower

Markers, experimental evidence (1):
- LOC9271129 (uncharacterized LOC9271129): PMID 26697896
